camelliol C synthase activity
Arabidopsis thaliana, Gene Ontology annotations

Catalyzes the reaction: (S)-2,3-epoxysqualene = camelliol C.

Identifier: GO:0090438
Synonyms: (3S)-2,3-epoxy-2,3-dihydrosqualene mutase (cyclizing, camelliol-C-forming)
Parent terms: is a intramolecular transferase activity
Aspect: molecular function
Evidence codes: IDA direct assay; IEA electronic annotation

Genes annotated directly (1):
- CAMS1 (camelliol C synthase 1): enables, IDA PMID:17985917; IEA
